# endothelial cell differentiation

Organism: Xenopus tropicalis
Source: Gene Ontology annotations
Aspect: biological process
Evidence codes: IBA biological aspect of ancestor

The process in which a mesodermal, bone marrow or neural crest cell acquires specialized features of an endothelial cell, a thin flattened cell. A layer of such cells lines the inside surfaces of body cavities, blood vessels, and lymph vessels, making up the endothelium.

Genes annotated directly (2):
- kdr (kinase insert domain receptor): involved in, IBA
- kdrl (kinase insert domain receptor like): involved in, IBA

Further genes annotated to more specific terms (7):
f11r, ppp1r16b, ptger3, tjp1, tjp2, tjp3, ubiad1

Identifier: GO:0045446
Parent terms: is a epithelial cell differentiation; part of endothelium development
Child terms with annotated genes: endothelial cell development (6); lymphatic endothelial cell differentiation (1)
